# palmoplantar keratoderma-deafness syndrome

Organism: Rattus norvegicus
Source: Rat Genome Database disease ontology annotations
Evidence codes: ISO sequence orthology

A syndrome characterized by sensorineural hearing loss and progressive hyperkeratosis of the palms and soles that has material basis in heterozygous mutation in the GJB2 gene on chromosome 13q12.11.

Genes annotated directly (2):
- Gjb2 (gap junction protein, beta 2): ISO from CTD; ISO from OMIM; ISO from ClinVar PMID:10049954; 8 more
- Gjb6 (gap junction protein, beta 6): ISO from ClinVar PMID:18717672

Identifier: DOID:0111505
Synonyms: diffuse palmoplantar keratoderma with deafness; focal palmoplantar keratoderma with sensorineural deafness; hereditary palmoplantar keratoderma with deafness; Palmoplantar Hyperkeratosis-Deafness Syndrome; Palmoplantar Hyperkeratosis-Hearing Loss Syndrome; palmoplantar keratoderma and sensorineural deafness
Parent terms: is a autosomal dominant disease; is a sensorineural hearing loss; is a syndrome; is a palmoplantar keratosis
